# ventral tuberomammillary nucleus, superficial part (histaminergic)

Organism: Mus musculus (genes given as human orthologs)
Source: Harmonizome dataset Allen Brain Atlas Adult Mouse Brain Tissue Gene Expression Profiles
Set type: tissue
Association: gene-tissue associations by differential expression of gene across tissues
Measurement: gene expression by in situ hybridization

High expression (1645):
RASSF6, RRAS2, DUSP29, MEX3D, SYNPO2L, TMEM120A, FBXO9, PDIA2, CDK5R2, CENPO, MTF1, DUSP19, RPL12, PCDHGA12, MEP1A, CD96, COMMD3-BMI1, LANCL1, USF1, P3H4, AFF4, ING4, TRIM63, ISYNA1, MPG,
TOP3A, HOOK3, CASQ1, ATF3, MRPS18C, CANX, E2F3, ERMAP, ANAPC4, ZNF518B, POLR2C, UCKL1, SLC4A1, CD1D, CERT1, RNASE4, UNC119, DNMBP, LILRA5, PRMT6, CCAR2, TXN2, CCDC93, ABCG2, NCF4,
TUT1, PIK3C2G, STK11IP, MRPL24, TNXB, MTSS2, PTDSS2, FCRL5, PSMG2, TEX44, ZBTB11, WBP1, ZNF672, TIGD3, CLTA, DRAM1, GNGT2, C1orf56, HGFAC, LMAN2L, ARHGAP22, FOXJ3, THBD, RNF38, DCBLD1,
RNF135, CALML5, DDX5, PICALM, FCER1G, CYB5D2, CHD4, TMEM53, ITFG1, CARD11, SBNO2, ACCS, UBE2F, ANGEL2, KIF18A, KLK3, KTI12, METTL21A, KLHL20, SLAMF9, KDF1, SCRG1, EPHA8, ARG1, FBXL5,
TAPBPL, DNAJC17, TM9SF4, TRIR, SPMIP3, RCAN1, NIBAN1, CBR1, PCDHB5, RNPS1, ABCD1, RAD51AP1, RAB24, VMA22, BSPRY, PUM3, SGSM1, COL6A2, LRCOL1, GCLC, BIK, ADISSP, WASHC1, TUBB2A, VILL,
APPBP2, PGM2, SLC6A6, FASTKD5, RNF19A, GRAP2, EYA4, HDGF, PHF23, RPS6KB2, MSRB2, NFYC, ZIC5, ABCC12, KCNV2, DCAF12L2, RCC1, IFT52, ZBTB24, COL5A2, TFE3, PDLIM7, RSU1, ARMC8, ZNF14,
TATDN1, ECHDC1, TP53BP1, GNAS, TXNDC11, SFTPC, CHGA, CLEC10A, RBM11, PAPSS1, PAN3, POU2AF1, KDM4B, CRABP2, LSM10, DEPP1, CHST7, CFAP58, REC114, BMP15, LRRC45, RALBP1, MPO, ARHGEF17, IDNK,
DLX1, RALGPS2, TRMT11, CASP8, SRMS, CST7, SFPQ, FAM199X, PCBD1, KRT14, MTX2, ZMYND8, GPRASP3, CYP4F22, SLC15A2, OR10P1, SHISA2, RUFY4, RTCB, SMC2, LOX, RFX1, NUCB2, PELI2, SSBP4,
KIAA0040, G3BP1, PLK4, RIOK1, MYCBP2, CALR3, RECQL5, SEZ6L, MCMDC2, EMP3, SRP72, CCNB1, ALDH1L2, ZFAND3, MRM2, DHRS7C, USP16, PPM1M, C3orf38, GFI1, PWP1, P3H1, EMC9, NSD2, RNF139,
DDI2, CLPB, ANKRD49, ESCO2, ACOXL, FARS2, TMEM253, DDHD1, LMO1, PLEKHO2, MORF4L2, FANK1, CBX4, TICRR, IFITM3, CSPG4, TYK2, C2orf76, FAM178B, ABHD16A, NIPSNAP3A, CERS5, SPEF1, SPATA6, EGFL7,
NAGA, GALNT11, CCDC6, PEX2, DMWD, MEF2B, CMSS1, RAB23, C19orf81, MAFK, PRKAG2, RPS16, RHBDL1, SEC24D, DNAJC13, CFAP68, RUSC1, CAV1, VN1R4, SESN3, LDB1, SDC4, NUDCD2, ITGA10, ZNF623,
EAF2, CCS, CLDN10, OTOR, NIPAL1, PJA1, LMBR1L, INSL5, PDE6A, NHLH1, CORO1A, INHA, HADH, HORMAD1, TMPRSS11D, ARHGDIG, KAT8, IZUMO3, RHPN1, LZTFL1, PKIG, ZC3H8, RPL37A, APOC4, DPM3,
DNAJC24, CREB3L3, CYP1A2, ATP6V0A4, BCL2L10, CPA5, RFC3, CDK2, RNF151, TRIM28, MATK, ANO1, HMG20B, MTMR10, PEX12, NR4A2, HLA-DQA1, ZFAND2A, FAM228A, FBXL4, DRC4, ALDH1L1, OBSCN, TRAFD1, GSTM4,
LRRD1, CCL22, CRTC3, FBXO8, TRIM47, FCHO2, PKP1, KIF17, EPHB3, ADGRV1, ETFDH, SERPING1, TNK1, TOP1, MORN4, IGF2BP1, SLC25A32, RPS6, EGF, FAM32A, RBM4, SAV1, HAUS4, SH3PXD2B, SSR4,
PPP4C, NIT2, MCCC1, RAB8A, FGG, CD226, CBX2, CYP1B1, HOXD10, SH3TC2, EIF3M, MAGEB16, NXPH3, ABHD14B, SHQ1, PRR5, BEX4, PCSK1N, STARD7, CHPT1, GPN2, SSR2, CBFA2T2, GOLT1B, PRMT2IP,
EVL, CRP, BSX, IFT27, IL21, EPYC, RFC4, MYOZ1, IFRD2, SYTL4, FCGR2A, UBXN2A, PSMD4, C19orf47, TMEM106A, ISG15, MED27, SLC5A12, ZNF292, NADSYN1, CPN1, GBA1, OMA1, IL24, DMTF1,
CREB3L1, AIMP2, ALDH2, MZT2A, RIN2, MED9, MINDY4, RPL6, LIN28B, TWSG1, RHBDD2, TRAPPC6B, CCDC106, RAB39A, PCDHB14, GHRHR, GJB2, TPPP3, SENP6, HVCN1, ME2, CSNK1E, ENO4, RYR3, PDZK1IP1,
PGM1, PLEKHF1, APOOL, TBX19, HYAL1, NLE1, ADI1, FGF3, XXYLT1, GTPBP10, HDC, TCEAL6, LSM2, TDRD3, NKIRAS2, RASSF1, GRHL1, ADAT2, CDK15, TMEM218, SHROOM1, ZNF346, PANX3, PLPP2, TMEM219,
MRPS5, RPL8, TCEA2, GABRB1, BTLA, SURF4, ENTPD1, DUOXA1, TTLL9, RPS23, GALNS, GTF2H1, C10orf90, PLSCR1, CDK20, GRIP1, BIRC5, ANKRD11, ZNF426, GLE1, ADCY6, KCTD19, DTL, OSTC, HHAT,
CLDN6, MCM4, IL17F, CCN2, NOP56, RER1, LMTK3, PADI6, FLYWCH2, WNT8A, NCSTN, SDAD1, SLAMF7, ARPC1A, IL17D, CWC15, SDF4, CXCR1, RNF40, RNF213, PROKR2, ZDHHC20, CAAP1, GTF2I, SLA2,
OGFOD3, PNMT, HCK, KLHL5, HEATR1, ZC3HC1, RPL4, TXNL4B, SYT5, MIER2, DBNL, AGTR1, HSP90B1, PLBD1, SYK, ATP6V1C1, PHTF2, SLC26A6, IL18BP, AMACR, GTSF1, RTL4, SNU13, LOXL3, KASH5,
MAPKAP1, DCAF13, GABRQ, SLC38A7, CMTM8, HAUS8, SLC6A20, TRIM39, NPFF, TNRC6A, USE1, RNF24, NUBPL, CAMK2G, EPGN, MOGAT2, DPEP1, CCSER1, ARHGAP21, USP27X, DNAJB12, BCAT2, CRAT, PDILT, WIF1,
HERC2, STAMBPL1, TIMM50, CDC73, GINS4, WNT1, PLAAT1, MAB21L3, ACER3, NOC2L, SET, BCL3, ZC3H11D, AFM, CDC16, ARL10, RNF133, NUPR1, VWA1, DNASE2, DDIT4L, TMEM175, TLR2, GBP7, PLSCR4,
GPR35, BCS1L, MAGED2, OSBPL2, JADE1, NHLH2, FREM1, MOB1A, IDO2, RP1L1, DEGS2, ALPI, CUL7, KICS2, LYZL6, USP1, CDK18, RNF180, METTL2A, STAT5B, CYP26A1, EFNA5, EPB41L5, NUP43, DNASE1L3,
STN1, CENPF, MTHFD2, RNF170, BICRA, PIGZ, LIPH, IFIT1B, AQP3, CNGA2, BARHL2, CD5L, COL4A3, TRARG1, ARHGAP36, SPIDR, WBP4, DHX34, GGT1, SDS, TAT, EDN3, ZFAND2B, MACROH2A1, KATNBL1,
LINGO4, NATD1, S100A14, RNASE10, LILRB3, MATN1, TMEM38B, HNRNPLL, SHISA4, LRRC40, PTPN23, ANGPT2, PLA1A, SLC5A2, CORO1C, ZNF618, NGFR, NXPH1, TXNL4A, RPL21, FIBP, OR6B1, ALKBH5, PSMB1, ZPR1,
GMDS, MELTF, TMEM125, SLC35A1, ATP13A5, MT-ND3, HSF5, IRGC, CMTM3, HEYL, TXNRD3, ARR3, SPAG11B, YJU2, AGPAT5, UNG, NHP2, F3, ADHFE1, MRNIP, PSKH1, NPY1R, RMDN2, SLC16A14, RBM17,
IL38, LRRC8E, REG3G, FLOT2, UCP2, LAMB2, EDN2, SFXN2, KERA, TMEM161B, TMC6, DENND1C, CASTOR1, IL17RB, RPS4Y1, GPR84, B4GALT3, ZHX2, ZNF664, LIPK, MIOX, PIWIL4, OLFML2B, KCNE4, MBNL3,
FBLN1, FBP1, GK2, RPUSD1, PDIK1L, NLRX1, TIMCC, GLIS2, LEFTY1, ADAMTSL4, HRH3, SCP2, NUBP2, KIN, EGFLAM, DCPH1, RPS19, INMT, CNN1, SIGLECL1, CPSF3, TMEM59L, IL17RD, KCTD11, FLRT1,
VIL1, UHRF1, C17orf58, GALNT15, ZFYVE1, RETSAT, SLC5A3, FHL5, NUP155, TASP1, SLC26A8, GRTP1, LTB4R, CBY3, PAX9, CLIC1, PFDN5, PARP9, MCM5, MAGEL2, FERD3L, ACSM3, DERL2, MCEE, TOR4A,
SLC17A2, SNX9, DOP1B, CTSK, BUB3, MRPS18B, PDE4B, EMCN, HES7, C8orf33, KRT7, GUCY2C, E2F1, SPEM2, PACC1, HLF, GPAT2, CHRNA2, EPHB4, SMG9, RTN4RL1, PLCD1, GJD3, RGS3, FABP5,
F8, HSF2, SLC44A3, RBMX2, SIRT4, CPE, UNC5D, MCTP1, FKBP3, DPYSL5, CER1, ADAT1, KRT25, PLAC1, C2, ISG20, ATG10, PLA2G4A, EBI3, UGT2B28, ELOVL3, GAST, ACP2, UBE2Q2, DNAJC16,
MGAT1, BET1, GSTA3, PPM1G, CASP7, FASLG, IL6R, RNF128, PACRGL, SLC47A1, RBBP9, OAS1, METTL18, POLR2K, AUNIP, PCDHGA6, PABPC4, RPS20, BRD8, NANS, CDKN1A, ATG7, UGP2, NCAM1, ABHD5,
C11orf24, CETN3, FMO1, SRD5A2, SOCS4, AHNAK, C1orf198, WDR77, UPP2, DYDC1, ITLN1, CARTPT, GPX7, FANCI, IPO4, EIF4A3, SOX12, KIF24, TEX46, LIG1, LOC100505478, BTN1A1, RPS26, MSI1, YTHDF3,
G6PC3, PIEZO2, KDM8, COX7A2L, EBP, SSH2, UPK3B, SEC31B, FANCB, BCAN, RPS13, TNFRSF21, NPR2, KRT17, DPYD, DDX20, MLC1, EIF3B, DSG1, SPATS2, GSTM3, ADH7, OAZ1, FBXO2, SNCAIP,
CCDC15, CRTAP, CYP1A1, IL2RB, DLX3, GPX3, MYL9, CHIA, CLEC4A, AR, KCTD5, CAMSAP1, ACTRT2, C2orf68, TMCO4, CINP, FXYD5, BTC, TSLIG3A, DNAAF2, JUNB, TMEM209, BAIAP2L1, ATXN10, PRSS33,
POLD2, COMMD10, CIMIP4, RPL37, C1QTNF2, OR10S1, USP21, ASPDH, DND1, CMPK1, DDX47, CRIPTO, PELI3, NUDT1, CHMP4C, RPAP2, ZMIZ1, TIMP1, PLA2G2C, RBM47, CPA1, PELO, UBE2A, AKAP3, PSMG3,
CD4, TFB1M, RIPK3, RERE, CLCC1, NALF1, TMEM97, NEK5, AGBL5, PLA2G6, ERP44, ZSWIM3, NLRP6, ZBTB18, RRP36, CEP41, EPHX1, ATP8B2, TMEM144, MRPS11, SPAG1, CYP39A1, EBNA1BP2, NPL, MTRF1L,
STX12, GNB1L, EARS2, F10, SLIT2, SKAP1, NUF2, SLC18A2, ARL6IP1, NOS2, ATP11B, TMEM176A, GRN, PLEK2, SUGP2, PCDHGB5, RPS6KL1, ZIK1, ENG, ZMPSTE24, CHRNE, BLK, RWDD2B, CANT1, ABCA13,
IGF2BP3, PRKAB1, CTF1, SLC2A5, POLR1G, GCAT, TMEM60, INTS9, ADRB2, MORN5, BAZ2B, TPP1, AGRP, ASB4, RCN3, NICN1, NFATC2, SFRP1, TGFB1, SARDH, MED12L, ARPC1B, POLR2B, WIPF1, ATP6V0D2,
ADCK5, ECE1, SLC39A7, HIP1, SSC4D, ORC1, TMUB1, PTS, CRIP3, MEGF8, RGMB, FAM114A2, NOTCH3, CLDN22, NKG7, MBD4, SBNO1, CLEC7A, FAM78A, CDH3, NFIL3, ITGB5, APC2, TCF20, FOLR2,
POLE2, VAT1, IDO1, SLC9A6, PLIN5, EID2B, GPR62, ATRAID, PLXNB2, DBR1, PHAX, COL19A1, CD86, TPH1, PTPN14, DHX57, PIGF, CAPN9, YIPF4, FRG1, CIAO3, ENTPD6, GTF2A2, TTC4, HOOK2,
LCK, ICAM4, RNF138, ISL1, SMTN, LAIR1, TTC14, PRPSAP2, TCEAL7, DPY19L2, IL13RA1, TSR3, CPNE1, ZNRD2, SMG5, DOCK7, G3BP2, TIPE1, EMC6, DMRT2, FCRLA, SLC3A2, PRKCZ, PSAP, MED7,
RASSF4, AAR2, IMPA2, TNFAIP8, CISD2, SLC28A2, USB1, TNS2, AKR1B10, FN1, IRAK4, MANSC1, PTPRO, NPHS2, MATN2, SLC5A11, BTG3, TP53RK, TMEM168, ARL6, CDKN2C, RAX, FAM219B, MEPCE, AARSD1,
HSPB7, RAB38, RPS28, TINAGL1, SELL, TOR1A, PAPOLA, SNRNP25, UGT3A1, ALKBH3, NDUFA12, SGSM2, SRPK3, CD209, PPCDC, P2RX2, TAF9, U2AF2, SRD5A1, HTR3B, B3GALNT1, CD3E, SMIM14, ADPRH, EPOR,
TNFRSF11B, IKZF1, POC1A, UCK2, ALDH9A1, NUTF2, OBI1, MAT1A, STMN4, TEX11, GRHPR, SGCZ, IL23A, TMEM171, MRPS23, CAPZA3, HOXC11, RABL2A, MIB2, CCRL2, TMCC3, GPRC6A, DAPL1, SLC7A6OS, JPT1,
FLII, TBC1D32, N4BP2L2, EXTL3, MLPH, CIZ1, EXOC6, NOL11, KCNMB3, PLPP5, RALGDS, EMILIN1, FXYD1, CCDC138, RBP1, ZNF24, RPL7L1, HDAC10, GPR37L1, SPTA1, OPLAH, CAPNS1, SLC19A3, TNS3, CCN4,
NLRP5, MCRIP2, MYO1C, TMEM165, PTH, MYBPC2, DMTN, CD63, LIAS, CHD2, CASKIN2, EGFL8, MROH7, NAA80, RIPPLY3, HYCC2, DCAF17, CUX2, DRG1, GARIN1B, MAP3K8, NOD1, PNLIP, SMARCA2, GFRA3,
ELK1, ZNF267, WDR6, CD180, DHPS, FANCC, TUBG2, PLA2G1B, MAPK8IP3, MIS12, HES1, HARS2, FBXW2, PTPN22, AK5, DDO, CACUL1, RAD54B, MKLN1, FAM89B, TMEM14C, RPS6KA6, DTX3, MAOB, CFAP410,
CCNK, TMA16, PARVG, RASGRF1, CYP2E1, SIL1, ATP6V1F, UGT1A3, DDX39B, LATS1, TXNRD2, AUP1, APOBEC3B, KCNJ8, ACTR3, CELSR3, SOFU1, TBX2, NFX1, BDNF, FZD1, RABL3, MAJIN, P2RX1, NDUFB4,
THNSL2, SRP14, MATCAP2, BUB1, GUF1, HSD17B10, RAB17, SPATA19, ROR1, SMYD4, QPCT, SEC61B, C20orf141, TEX22, ZNF627, SST, KLHL34, SPOUT1, TTC24, GPC3, WNT6, CHRDL1, NFATC1, BMAL2, CD320,
DDB2, DHFR, ZDHHC4, MPZL3, DNAH1, SPON2, GLMP, ZDBF2, CDKL4, CCNB2, TES, SETD5, EIF5A, TOM1, AEBP2, CMTR1, RNF130, IL34, TRIM50, KPNA7, CLEC12A, H2BC10, GPC4, HOXA5, PDK3,
TEX28, SUOX, DNAJA4, SIGLEC1, ALOX12B, SERPINH1, CYB561D2, USP15, DAP3, NEUROG2, CIDEB, MYL6B, C5orf46, PRG2, RAB34, CFLAR, OLFML3, SMIM8, NFASC, GMFB, LOC102723899, TNFRSF18, SERPINA1, KRCC1, MRPL12,
USP19, SLC2A4, EPS8L2, MMP15, STPG4, C1orf53, LYPD3, SLC7A11, KATNA1, LCN12, CELA1, CD14, HNRNPM, TRIM25, SECTM1, PLCZ1, OR51A7, METTL6, TNPO3, MRPS12, LRTM1, TMEM79, ARF6, ACTN4, DUOXA2,
LOC81691, MOGAT1, UQCRQ, VTN, CNTF, CBX5, LOC101929327, GFY, PEX6, SIX3, TRIB3, FBXO32, ABHD4, EIF4EBP1, CXCL13, FEZF1, PES1, APOC2, CP, ATPAF2, STAT6, ELL, STXBP6, MCEMP1, PAFAH1B2,
GABPB1, NUP42, D2HGDH, GPN3, MIEF2, JAG1, SOX11, FAM193A, CDK7, FBXL8, TOP1MT, BFSP2, TMEM273, TAGLN3, PPIH, ARHGEF2, BID, SCN7A, GNG4, FABP3, NHERF1, DCXR, TMTC1, SARNP, REEP3,
ACSS1, GPR174, PARD6G, HMOX2, ZNF446, PRELID3B, TLR6, GPR85, LAT, LMNA, SLC7A6, SPATA4, FRAT1, OR4D6, DYRK1B, MMAA, VWA5A, KCNH5, CCL21, RNF121, PDGFRB, NAT1, VPS72, GRINA, GNB2,
ZC3H12D, ITPRIPL1, RASGRP3, COL4A1, MAEL, TFAP2D, CCDC191, GTF2E2, OR51T1, ILRUN, TMEM116, EMILIN2, HAO2, MAPKAPK5, BAMBI, PPP1R16A, CDH2, SULT6B1, NDUFV3, MAP3K21, ISLR, TMC8, PILRA, LAP3, OR13G1,
TMED3, OR52L1, TERF1, MAP2K1, CHCHD3, SPATA9, SAXO1, EFHD1, HMGB4, RADIL, GPR156, FXR2, ALPG, FZD2, CD247, KCTD9, CNDP2, TGFBR1, P2RY1, FUBP1, NUP210, CYP4F8, RBL1, SSR3, ALDH18A1,
ATAT1, TMEM163, VPS11, MUC13, KHSRP, ATP13A4, PAFAH2, CDK4, ATXN7L1, MEIOC, ASCL1, CHAD, NIPAL4, ITGA5, CDKAL1, FGFBP1, ARHGAP17, MOSMO, SLC38A12, MTCL1, SEC61G, P2RY6, DET1, PCCA, AREG,
ACTR2, ZBTB41, RPA3, WNT9A, DNAL1, SYT15, COMMD5, GTF3C1, LMO2, GUK1, C11orf91, PRPH2, KRTDAP, C1orf35, ASB2, TATDN2, EOMES, NTS, MAPK12, RNPC3, CSRP3, CD38, GLYR1, MTMR4, ADAMTS8,
SAMHD1, KLF4, MMP14, RAB7B, RLBP1, GBP4, CSMD3, SNTG2, HEATR6, ZNG1A, CD300E, GNAO1, GGCX, CACNA1H, SH3YL1, C19orf25, AP5Z1, SMS, GNGT1, SOCS2, ETS2, OPRL1, ZNF770, PEX11G, SCG2,
THBS1, NKAIN1, CFAP52, C1S, CDC42EP5, LRRC58, CLN3, CUEDC2, CCDC122, BNIP2, ZNF2, WFDC1, IFT74, ACOX1, LRIF1, TGM6, RNPEPL1, CDCP1, ITGA8, CARNS1, LRIT1, ENOX2, MYG1, PRKCH, LOC152586,
MAPK3, SLC61A1, OXGR1, RPP21, GNRHR, HOXC9, PAGR1, TGM1, YWHAB, FHIP2A, HDAC11, ZFP42, RBM44, ERLIN1, B3GALT4, HTR2A, SMAD2, LYZ, PRRG4, HECA, SLC25A24, DNAJC5G, GPR4, HACL1, RGS9,
CD79A, GPR152, GPR143, BOK, LSM6, XIRP2, LGALS12, AP1S1, MRI1, DPH6, POMC, GMPR2, RIOK2, ITPRIP, RBPMS2, ZCCHC9, ARHGAP15, ZG16, SESN2, SCAMP3, CFD, ECSIT, ANXA13, EIF3I, AQP7,
G6PC1, COX10, FBXO4, GLO1, LEPR, HMGN1, TGIF2, MAGT1, RASSF2, GPC6, CPXM2, RPS21, UBE2I, TMEM17, ITK, OSR1, GPR142, LIME1, LARP7, CCDC181
